Spleen-memory B Cell
Homo sapiens, Enrichr library Tabula Sapiens

Set type: marker genes of a cell type
Resource: https://tabula-sapiens-portal.ds.czbiohub.org/

Genes (100):
B2M, BTG1, CD74, CXCR4, EEF1A1, EEF1B2, EEF2, EIF1, FAU, FTH1, FTL, H3-3B, HLA-B, HLA-DRA, JUND, KLF2, MT-ATP6, MT-CO1, MT-CO2, MT-CO3, MT-CYB, MT-ND1, MT-ND2, MT-ND3, MT-ND4,
NACA, PTMA, RACK1, RPL10A, RPL11, RPL12, RPL13A, RPL14, RPL15, RPL18, RPL18A, RPL19, RPL21, RPL23A, RPL26, RPL27, RPL27A, RPL28, RPL29, RPL3, RPL30, RPL31, RPL32, RPL34, RPL35,
RPL35A, RPL36, RPL37, RPL37A, RPL38, RPL39, RPL4, RPL41, RPL5, RPL6, RPL7A, RPL8, RPL9, RPLP0, RPLP1, RPLP2, RPS10, RPS11, RPS13, RPS14, RPS15, RPS15A, RPS16, RPS18, RPS19,
RPS2, RPS20, RPS21, RPS23, RPS24, RPS25, RPS26, RPS27, RPS27A, RPS28, RPS29, RPS3, RPS3A, RPS4X, RPS5, RPS6, RPS7, RPS8, RPS9, RPSA, TMSB4X, TPT1, TSC22D3, TXNIP, UBA52
